Phenotype: viable (part 6 of 12)
Species: Saccharomyces cerevisiae S288C
Database: Saccharomyces Genome Database phenotype annotations
Description: The ability to grow under standard growth conditions. For S. cerevisiae, this means that visible colonies are formed from single cells on complete glucose medium (YPD) plates at 30 deg C under normal atmospheric conditions.
Identifier: APO:0000113
Parent terms: is a essentiality
Child terms with annotated genes: viable (doxorubicin) (1); viable (glucitol) (1); viable (calcium dichloride) (1)
Aspect: observable

Genes whose perturbation gives this phenotype, continued:
- HXK2: null, systematic mutation set PMID:12140549
- GSF2: null, systematic mutation set PMID:12140549
- SNX41: null, systematic mutation set PMID:12140549
- LSC1: null, systematic mutation set PMID:12140549
- NUP84: null, systematic mutation set PMID:12140549
- PIK1 (1-phosphatidylinositol 4-kinase): unspecified, classical genetics PMID:12477731
- BMH1: null, classical genetics PMID:7744048; null, systematic mutation set PMID:12140549
- RPS17B: null, systematic mutation set PMID:12140549
- EFT2: null, systematic mutation set PMID:12140549
- MRE11: null, systematic mutation set PMID:12140549
- BRE5: null, systematic mutation set PMID:12140549
- YLR169W: null, systematic mutation set PMID:12140549
- INA17: null, systematic mutation set PMID:12140549
- GPA2: null, classical genetics PMID:2830616; null, systematic mutation set PMID:12140549
- PML39: null, systematic mutation set PMID:12140549; null, classical genetics PMID:16162818
- YHR112C: null, systematic mutation set PMID:12140549
- MGM101: null, systematic mutation set PMID:12140549
- BIT61: null, systematic mutation set PMID:12140549
- ETP1: null, systematic mutation set PMID:12140549; null, classical genetics
- DPP1: null, classical genetics PMID:9452443; null, systematic mutation set PMID:12140549
- ENT4: null, systematic mutation set PMID:12140549
- TEL1: null, systematic mutation set PMID:12140549
- URC2: null, classical genetics PMID:11353088; null, systematic mutation set PMID:12140549
- HNT2: null, systematic mutation set PMID:12140549
- PPH3 (phosphoprotein phosphatase PP4 catalytic subunit PPH3): null, systematic mutation set PMID:12140549
- FAR10: null, homozygous diploid, systematic mutation set PMID:11470404; null, systematic mutation set PMID:12140549; null, classical genetics PMID:12760057
- YOR331C: null, systematic mutation set PMID:12140549
- LCB4: null, classical genetics PMID:9677363; null, systematic mutation set PMID:12140549
- JJJ1: null, systematic mutation set PMID:12140549
- ARG80: null, systematic mutation set PMID:12140549
- SAS3: null, systematic mutation set PMID:12140549
- TIF4631: null, classical genetics PMID:1400427
- YAP3: null, systematic mutation set PMID:12140549
- KAR9: null, systematic mutation set PMID:12140549
- TPO3: null, systematic mutation set PMID:12140549
- RBH2: null, systematic mutation set PMID:12140549
- YPL071C: null, systematic mutation set PMID:12140549
- CYC7: null, systematic mutation set PMID:12140549
- HOT1: null, homozygous diploid, systematic mutation set PMID:11470404; null, systematic mutation set PMID:12140549
- GOR1: null, systematic mutation set PMID:12140549; null, classical genetics PMID:17173333; null, systematic mutation set PMID:17173333
- YIG1: null, systematic mutation set PMID:12140549
- CHA1: null, systematic mutation set PMID:12140549
- YPS7: null, systematic mutation set PMID:12140549
- FCY2: null, systematic mutation set PMID:12140549; null, systematic mutation set PMID:15994967
- SUP56: null, systematic mutation set PMID:24453985
- OTU1: null, systematic mutation set PMID:12140549; null, classical genetics PMID:16427015
- RRT5 (Rrt5p): null, homozygous diploid, systematic mutation set PMID:11470404; null, systematic mutation set PMID:12140549
- SFM1: null, systematic mutation set PMID:12140549
- FOB1: null, systematic mutation set PMID:12140549
- TKL2: null, classical genetics PMID:7916691; null, systematic mutation set PMID:12140549
- CBS1: null, classical genetics PMID:2834079; null, systematic mutation set PMID:12140549
- YNCL0036C: null, systematic mutation set PMID:24453985
- ADE4: null, systematic mutation set PMID:12140549
- REG2: null, classical genetics PMID:8649403; null, systematic mutation set PMID:12140549
- SUF3: null, systematic mutation set PMID:24453985
- SPT21: null, systematic mutation set PMID:12140549
- ICE2: null, systematic mutation set PMID:12140549
- DUG1: null, systematic mutation set PMID:12140549
- PDB1: null, systematic mutation set PMID:12140549
- NUP100: null, classical genetics PMID:1385442; null, systematic mutation set PMID:12140549
- ECM25: null, systematic mutation set PMID:12140549
- CLU1: null, systematic mutation set PMID:12140549
- YNL235C: null, systematic mutation set PMID:12140549
- TAF7: unspecified, classical genetics PMID:35554494
- PRO2: null, systematic mutation set PMID:12140549
- THO1: null, systematic mutation set PMID:12140549
- ADY3: null, homozygous diploid, systematic mutation set PMID:11470404; null, homozygous diploid PMID:11742972; null, systematic mutation set PMID:12140549
- IPT1: null, systematic mutation set PMID:12140549
- RRI2: null, systematic mutation set PMID:12140549
- YMR158W-B: null, systematic mutation set PMID:12140549
- FMP45: null, systematic mutation set PMID:12140549
- ERP2: null, systematic mutation set PMID:12140549
- PRY1: null, systematic mutation set PMID:12140549
- TOG1: null, classical genetics PMID:11353088; null, systematic mutation set PMID:12140549
- YNR005C: null, systematic mutation set PMID:12140549
- YPS5: null, systematic mutation set PMID:12140549
- SNT309: null, classical genetics PMID:9528791; null, systematic mutation set PMID:12140549; null, systematic mutation set PMID:20413493
- HMS2: null, systematic mutation set PMID:12140549
- PLB1: null, classical genetics PMID:8051052; null, systematic mutation set PMID:12140549
- MSW1 (tryptophan--tRNA ligase MSW1): null, systematic mutation set PMID:12140549
- SRP40: null, systematic mutation set PMID:12140549
- LMO1: null, systematic mutation set PMID:12140549
- PEX6: null, systematic mutation set PMID:12140549
- GLE2: null, systematic mutation set PMID:12140549
- PAR32: null, systematic mutation set PMID:12140549; null, systematic mutation set PMID:15994967
- PEX22: null, homozygous diploid, systematic mutation set PMID:11470404; null, systematic mutation set PMID:12140549
- ECI1: null, systematic mutation set PMID:12140549
- HEL2: null, systematic mutation set PMID:12140549
- SNF1: null, systematic mutation set PMID:12140549
- CUE5: null, systematic mutation set PMID:12140549
- FPR1: null, classical genetics PMID:9371805; null, systematic mutation set PMID:12140549
- DCK1: null, systematic mutation set PMID:12140549
- YGL152C: null, systematic mutation set PMID:12140549
- KNS1: null, classical genetics PMID:1910150; null, systematic mutation set PMID:12140549
- YGR126W: null, systematic mutation set PMID:12140549
- SRL1: null, systematic mutation set PMID:12140549
- SGE1: null, systematic mutation set PMID:12140549
- FAR11: null, systematic mutation set PMID:12140549
- VPS71 (Vps71p): null, systematic mutation set PMID:12140549; null, classical genetics PMID:17543551
- CRS5: null, systematic mutation set PMID:12140549
- VID24: null, systematic mutation set PMID:12140549
- SRO7: null, classical genetics PMID:9691031; null, classical genetics PMID:9837945; null, systematic mutation set PMID:12140549
- YPL108W: null, systematic mutation set PMID:12140549
- DOA1: null, systematic mutation set PMID:12140549
- YGR054W (translation initiation factor 2A): null, systematic mutation set PMID:12140549
- YNCD0026W (tRNA-Lys): null, systematic mutation set PMID:24453985
- THI4: unspecified, classical genetics PMID:1441749; null, systematic mutation set PMID:12140549
- YLR400W: null, systematic mutation set PMID:12140549
- TPO1 (polyamine transporter TPO1): null, classical genetics PMID:10487931; null, systematic mutation set PMID:12140549
- ECM33: null, systematic mutation set PMID:12140549
- HAL5 (protein kinase HAL5): null, systematic mutation set PMID:12140549
- YHL015W-A: null, systematic mutation set PMID:16510898
- YNCG0004W: null, systematic mutation set PMID:24453985
- MDM1: null, systematic mutation set PMID:12140549
- ENT3 (Ent3p): null, systematic mutation set PMID:12140549
- YGR160W: null, systematic mutation set PMID:12140549
- YJR146W: null, systematic mutation set PMID:12140549
- TES1: null, systematic mutation set PMID:12140549
- FKS3: null, systematic mutation set PMID:12140549; null, classical genetics PMID:17158736
- MTC3: null, systematic mutation set PMID:12140549
- SCP160: null, classical genetics, clones display reduced viability PMID:8533468; null, systematic mutation set PMID:12140549
- ARO10: null, systematic mutation set PMID:12140549
- CLA4: null, systematic mutation set PMID:12140549
- YBR099C: null, systematic mutation set PMID:12140549
- MCH2: null, homozygous diploid, systematic mutation set PMID:11470404; null, systematic mutation set PMID:12140549
- PBY1: null, classical genetics PMID:26068713
- CST9: null, classical genetics PMID:10454593; null, systematic mutation set PMID:12140549
- HXT1: null, classical genetics PMID:2046678; null, systematic mutation set PMID:12140549
- YJL043W (uncharacterized protein): null, homozygous diploid, systematic mutation set PMID:11470404; null, systematic mutation set PMID:12140549
- SPC72: null, classical genetics PMID:9718373; null, systematic mutation set PMID:12140549
- RAD18: null, systematic mutation set PMID:12140549
- YNL208W: null, systematic mutation set PMID:12140549
- YPL035C: null, systematic mutation set PMID:12140549
- TAG1: null, systematic mutation set PMID:12140549
- PEP8: null, systematic mutation set PMID:12140549
- NPP1: null, systematic mutation set PMID:12140549; null, classical genetics PMID:16278456
- AGX1: null, systematic mutation set PMID:12140549
- COQ9 (ubiquinone biosynthesis protein COQ9): null, systematic mutation set PMID:12140549; null, classical genetics PMID:16027161
- NFG1: null, systematic mutation set PMID:12140549
- CUE2: null, systematic mutation set PMID:12140549
- MOB2: null, classical genetics PMID:9436989
- TEF2: null, systematic mutation set PMID:12140549
- CIT1: null, systematic mutation set PMID:12140549
- RMD5: null, systematic mutation set PMID:12140549
- FPR4: null, classical genetics PMID:9371805; null, systematic mutation set PMID:12140549
- YNCN0006W: null, systematic mutation set PMID:24453985
- HSP30: null, systematic mutation set PMID:12140549
- VPS4: null, systematic mutation set PMID:12140549
- YFL041W-A: null, systematic mutation set PMID:16510898
- VEL1: null, systematic mutation set PMID:12140549
- AIM33: null, systematic mutation set PMID:12140549
- YNCD0005C: null, systematic mutation set PMID:24453985
- YBR221W-A (uncharacterized protein): null, systematic mutation set PMID:16510898
- PCH2: null, systematic mutation set PMID:12140549
- ARE1: null, systematic mutation set PMID:12140549
- ICP55: null, systematic mutation set PMID:12140549
- PHO91: null, systematic mutation set PMID:12140549; null, classical genetics PMID:12489128
- EMC4: null, systematic mutation set PMID:12140549
- BNA1: null, systematic mutation set PMID:12140549
- AIF1: null, systematic mutation set PMID:12140549
- UGX2: null, systematic mutation set PMID:12140549
- PFA4: null, systematic mutation set PMID:12140549
- ECM5: null, systematic mutation set PMID:12140549
- GAP1: null, systematic mutation set PMID:12140549
- YIL163C: null, systematic mutation set PMID:12140549
- GDH2: null, systematic mutation set PMID:12140549
- MCO32: null, homozygous diploid, systematic mutation set PMID:11470404; null, systematic mutation set PMID:12140549
- MXR1: null, classical genetics PMID:11929995; null, systematic mutation set PMID:12140549
- PCL2: null, systematic mutation set PMID:12140549
- GAL11 (Gal11p): null, systematic mutation set PMID:12140549
- SPO14: null, homozygous diploid, systematic mutation set PMID:11470404; null, systematic mutation set PMID:12140549
- ULA1: null, systematic mutation set PMID:12140549
- YPR053C (uncharacterized protein): null, systematic mutation set PMID:12140549
- MEK1: null, systematic mutation set PMID:12140549
- SUF2: null, systematic mutation set PMID:24453985
- SNF8: null, classical genetics PMID:1752413; null, systematic mutation set PMID:12140549
- CIR2: null, systematic mutation set PMID:12140549
- RTM1: null, classical genetics PMID:7672593
- SHE3: null, systematic mutation set PMID:12140549
- MLH2: null, systematic mutation set PMID:12140549
- YMR245W: null, systematic mutation set PMID:12140549
- COX19: null, systematic mutation set PMID:12140549
- YJL028W: null, systematic mutation set PMID:12140549
- TPK2: null, systematic mutation set PMID:12140549
- YCL046W: null, systematic mutation set PMID:12140549
- DUS3: null, systematic mutation set PMID:12140549
- TIF1: null, systematic mutation set PMID:12140549
- MTC7: null, systematic mutation set PMID:12140549
- YNCI0011W: null, systematic mutation set PMID:24453985
- TPS3: null, systematic mutation set PMID:12140549
- EPT1: null, systematic mutation set PMID:12140549
- KTR6: null, classical genetics PMID:9090056; null, systematic mutation set PMID:12140549
- AIM6: null, systematic mutation set PMID:12140549
- SNR73: null, classical genetics PMID:10024243
- MRP35: null, systematic mutation set PMID:12140549
- NOT5: null, systematic mutation set PMID:12140549; null, classical genetics PMID:16275785
- YEL067C: null, systematic mutation set PMID:12140549
- MTL1: null, systematic mutation set PMID:12140549
- YBL029C-A: null, systematic mutation set PMID:16510898
- PUL3: null, systematic mutation set PMID:12140549
- AMD2: null, systematic mutation set PMID:12140549
- OAR1 (3-oxoacyl-): null, systematic mutation set PMID:12140549
- YLR428C: null, systematic mutation set PMID:12140549
- RPS30B: null, systematic mutation set PMID:12140549
- YOL159C-A (uncharacterized protein): null, systematic mutation set PMID:16510898
- YHK8: null, systematic mutation set PMID:12140549
- BAR1: null, systematic mutation set PMID:12140549
- TPH3: null, homozygous diploid, systematic mutation set PMID:11470404; null, systematic mutation set PMID:12140549
- DAL1 (allantoinase): null, systematic mutation set PMID:12140549
- HUL4: null, classical genetics PMID:9858558; null, homozygous diploid, systematic mutation set PMID:11470404; null, systematic mutation set PMID:12140549
- YMR304C-A: null, systematic mutation set PMID:12140549
- PNG1: null, systematic mutation set PMID:12140549
- YIR016W: null, systematic mutation set PMID:12140549
- SUV3: null, systematic mutation set PMID:12140549
- DIG2: null, homozygous diploid, systematic mutation set PMID:11470404; null, systematic mutation set PMID:12140549
- YLR257W: null, systematic mutation set PMID:12140549
- TUB3: null, systematic mutation set PMID:12140549
- FUB1: null, systematic mutation set PMID:12140549
- NDI1: null, systematic mutation set PMID:12140549
- LSB5: null, systematic mutation set PMID:12140549
- MGM1: null, systematic mutation set PMID:12140549
- TIP1: null, systematic mutation set PMID:12140549
- GNP1: null, systematic mutation set PMID:12140549
- YFS1: null, systematic mutation set PMID:12140549
- CIK1: null, systematic mutation set PMID:12140549
- PET9: null, classical genetics, W303 background contains full-length SAL1 which suppresses the pet9 null mutations; other strain bac PMID:2167308
- YPK9: null, systematic mutation set PMID:12140549
- DIS3: reduction of function, classical genetics PMID:19129231
- YPT10: null, systematic mutation set PMID:12140549
- DFR1: null, classical genetics PMID:1427091
- RMD9: null, systematic mutation set PMID:12140549
- YAP1: null, classical genetics PMID:8360174; null, systematic mutation set PMID:12140549
- PST2: null, classical genetics PMID:11447599; null, systematic mutation set PMID:12140549
- VAC17: null, systematic mutation set PMID:12140549
- YCR022C: null, systematic mutation set PMID:12140549
- YIL100W: null, systematic mutation set PMID:12140549
- FRK1: null, systematic mutation set PMID:12140549
- RSC2: null, systematic mutation set PMID:12140549
- HPT1: unspecified, classical genetics PMID:6355764; null, systematic mutation set PMID:12140549; null, systematic mutation set PMID:15994967
- NRK1: null, systematic mutation set PMID:12140549
- LFT1: null, systematic mutation set PMID:12140549
- BNR1: null, homozygous diploid, systematic mutation set PMID:11470404; null, systematic mutation set PMID:12140549
- YIR021W-A: null, systematic mutation set PMID:16510898
- SPR6: null, homozygous diploid, systematic mutation set PMID:11470404; null, systematic mutation set PMID:12140549
- YNCD0019C (tRNA-Ser): null, systematic mutation set PMID:24453985
- PHO87: null, systematic mutation set PMID:12140549
- GSY1: null, systematic mutation set PMID:12140549
- RCK1: null, homozygous diploid, systematic mutation set PMID:11470404; null, systematic mutation set PMID:12140549
- EMT1: null, systematic mutation set PMID:24453985
- YLR217W: null, systematic mutation set PMID:12140549
- YOL013W-B: null, systematic mutation set PMID:12140549; null, systematic mutation set PMID:16510898
- SRP72: null, systematic mutation set PMID:20413493
- TMS1: null, systematic mutation set PMID:12140549
- YLR264C-A: null, systematic mutation set PMID:16510898
- YGL260W (uncharacterized protein): null, systematic mutation set PMID:12140549
- RPO26: unspecified, classical genetics, growth under standard conditions and at different temperatures (18, 25, 30, and 37 deg C) is indisti PMID:25911228
- TDA9: null, systematic mutation set PMID:12140549
- ARG7: null, systematic mutation set PMID:12140549
- KSS1: null, systematic mutation set PMID:12140549
- YNR071C: null, systematic mutation set PMID:12140549
- YDR535C: null, systematic mutation set PMID:12140549
- MDH3 (malate dehydrogenase MDH3): null, systematic mutation set PMID:12140549
- YJL218W: null, systematic mutation set PMID:12140549
- ZRG8: null, homozygous diploid, systematic mutation set PMID:11470404; null, systematic mutation set PMID:12140549
- YKL169C: null, systematic mutation set PMID:12140549
- YNCJ0008W: null, systematic mutation set PMID:24453985
- SRX1: null, homozygous diploid, systematic mutation set PMID:11470404; null, systematic mutation set PMID:12140549
- HTC1: null, systematic mutation set PMID:12140549
- ADI1: null, systematic mutation set PMID:12140549
- ARV1: null, systematic mutation set PMID:12140549
- ZDS1 (Zds1p): null, classical genetics PMID:8816438; null, systematic mutation set PMID:12140549
- YCR006C: null, systematic mutation set PMID:12140549
- NCA2: null, systematic mutation set PMID:12140549
- NAS2: null, systematic mutation set PMID:12140549
- YGR079W: null, systematic mutation set PMID:12140549
- MEI5: null, homozygous diploid, systematic mutation set PMID:11470404; null, systematic mutation set PMID:12140549
- CNM1: null, homozygous diploid, systematic mutation set PMID:11470404; null, systematic mutation set PMID:12140549
- CSF1: null, systematic mutation set PMID:12140549
- MRS3: null, systematic mutation set PMID:12140549
- CTF8 (Ctf8p): null, systematic mutation set PMID:12140549
- YLR202C: null, systematic mutation set PMID:12140549
- MRF1: null, systematic mutation set PMID:12140549
- MIS1: null, classical genetics PMID:10781559; null, systematic mutation set PMID:12140549
- ISU1 (iron-binding protein ISU1): null, systematic mutation set PMID:12140549
- YBR184W (uncharacterized protein): null, homozygous diploid, systematic mutation set PMID:11470404; null, systematic mutation set PMID:12140549
- YBR116C: null, systematic mutation set PMID:12140549
- ZNG1: null, systematic mutation set PMID:12140549
- PUS6: null, systematic mutation set PMID:12140549
- IMT2: null, classical genetics PMID:2664453
- SAC7: null, systematic mutation set PMID:12140549
- UPS1 (Ups1p): null, systematic mutation set PMID:12140549
- BOP2: null, systematic mutation set PMID:12140549
- YDR514C: null, systematic mutation set PMID:12140549; null, classical genetics PMID:11274415
- HXT8: null, systematic mutation set PMID:12140549
- DOG1: null, systematic mutation set PMID:12140549
- RPS23A: null, systematic mutation set PMID:12140549
- SMP1: null, classical genetics PMID:9121433; null, systematic mutation set PMID:12140549
- SPS100: null, systematic mutation set PMID:12140549
- HUL5: null, classical genetics PMID:9858558; null, homozygous diploid, systematic mutation set PMID:11470404; null, systematic mutation set PMID:12140549; 1 more
- IAT4: null, systematic mutation set PMID:12140549
- ECM18: null, systematic mutation set PMID:12140549
- TRM8 (tRNA (guanine46-N7)-methyltransferase): null, systematic mutation set PMID:12140549; null, classical genetics PMID:9873020
- PSP1: null, systematic mutation set PMID:12140549
- SYO1: null, systematic mutation set PMID:12140549
- SAG1: null, systematic mutation set PMID:12140549
- RMD6: null, systematic mutation set PMID:12140549
- YNCL0034W: null, systematic mutation set PMID:24453985
- URA1: null, systematic mutation set PMID:12140549
- PHO5: null, systematic mutation set PMID:12140549
- TNA1: null, systematic mutation set PMID:12140549
- PDH1: null, systematic mutation set PMID:12140549
- SFP1: null, systematic mutation set PMID:12140549
- NRG2: null, systematic mutation set PMID:12140549
- SNA2: null, systematic mutation set PMID:12140549
- SUN4: null, systematic mutation set PMID:12140549
- YKL115C: null, systematic mutation set PMID:12140549
- RRG7: null, systematic mutation set PMID:12140549
- HEM25: null, systematic mutation set PMID:12140549
- SFB2: null, systematic mutation set PMID:12140549
- BUD20: null, systematic mutation set PMID:12140549
- IMP21: null, classical genetics PMID:8628275; null, systematic mutation set PMID:12140549
- ARP5: null, systematic mutation set PMID:20413493
- YNL162W-A: null, systematic mutation set PMID:16510898
- CCM1: null, systematic mutation set PMID:12140549
- LSM12: null, systematic mutation set PMID:12140549
- CCH1: null, systematic mutation set PMID:12140549
- YKR047W: null, systematic mutation set PMID:12140549
- DER1 (derlin): null, classical genetics PMID:10407271; null, systematic mutation set PMID:12140549
- YDL199C: null, systematic mutation set PMID:12140549
- MSN2: null, systematic mutation set PMID:12140549
- HSP82: null, systematic mutation set PMID:12140549
- RTC2: null, systematic mutation set PMID:12140549
- MUD2: null, classical genetics PMID:7926772; null, systematic mutation set PMID:12140549
- AIM23: null, systematic mutation set PMID:12140549
- GAL1 (galactokinase): null, systematic mutation set PMID:12140549
- SOK1: null, systematic mutation set PMID:12140549; null, systematic mutation set PMID:15994967
- GDE1: null, homozygous diploid, systematic mutation set PMID:11470404; null, systematic mutation set PMID:12140549
- YCR025C: null, systematic mutation set PMID:12140549
- SNR33: null, classical genetics PMID:9160748
- SUP51: null, systematic mutation set PMID:24453985
- RPL8B: null, systematic mutation set PMID:12140549
- JIP4: null, systematic mutation set PMID:12140549
- YLR361C-A: null, systematic mutation set PMID:16510898
- HPA2: null, systematic mutation set PMID:12140549
- MPD1: null, systematic mutation set PMID:12140549
- PAU5: null, systematic mutation set PMID:12140549; null, classical genetics PMID:18312373
- VPS29: null, systematic mutation set PMID:12140549; null, systematic mutation set PMID:15994967
- GPX1: null, systematic mutation set PMID:12140549
- YNCE0016C: null, systematic mutation set PMID:24453985
- FRE1: null, systematic mutation set PMID:12140549
- CAR1: null, systematic mutation set PMID:12140549; null, classical genetics PMID:12514069
- STF2: null, systematic mutation set PMID:12140549
- YNCP0010W: null, systematic mutation set PMID:24453985
- PAN3: null, classical genetics PMID:8816488; null, systematic mutation set PMID:12140549
- MPF1: null, systematic mutation set PMID:12140549
- YJR087W: null, systematic mutation set PMID:12140549
- YPR076W: null, systematic mutation set PMID:12140549
- YNCM0022C: null, systematic mutation set PMID:24453985
- BUG1: null, systematic mutation set PMID:12140549
- APM2: null, systematic mutation set PMID:12140549
- SDH4: null, systematic mutation set PMID:12140549
- MAM1: null, homozygous diploid, systematic mutation set PMID:11470404; null, systematic mutation set PMID:12140549
- GET2: null, systematic mutation set PMID:12140549
- ESL2: null, classical genetics PMID:10375630; null, systematic mutation set PMID:12140549
- PUS7: null, systematic mutation set PMID:12140549; null, classical genetics PMID:15611063
- RPL9B: null, systematic mutation set PMID:12140549
- YPS6 (aspartyl protease): null, systematic mutation set PMID:12140549
- SDD3: null, classical genetics PMID:10028187; null, systematic mutation set PMID:12140549
- HO: null, systematic mutation set PMID:12140549
- PBA1: null, systematic mutation set PMID:12140549; null, classical genetics PMID:17431397
- FTR1: null, systematic mutation set PMID:12140549
- RTC1: null, systematic mutation set PMID:12140549
- SDC25: null, classical genetics PMID:1986220; null, systematic mutation set PMID:12140549
- DPB3: null, classical genetics PMID:1923754; null, homozygous diploid PMID:1923754; null, systematic mutation set PMID:12140549
- SUF23: null, systematic mutation set PMID:24453985
- MIN10: null, systematic mutation set PMID:16510898
- JHD1: null, systematic mutation set PMID:12140549
- ELC1: null, classical genetics PMID:10760578; null, systematic mutation set PMID:12140549
- EGO2: null, systematic mutation set PMID:16510898
- TOM1: null, systematic mutation set PMID:12140549
- GDH1: null, systematic mutation set PMID:12140549
- SCY1: null, systematic mutation set PMID:12140549
- YOR365C: null, homozygous diploid, systematic mutation set PMID:11470404; null, systematic mutation set PMID:12140549
- MET17: null, systematic mutation set PMID:12140549
- NTE1: null, systematic mutation set PMID:12140549
- AIM26: null, classical genetics PMID:10095102; null, systematic mutation set PMID:12140549
- SNF4 (AMP-activated serine/threonine-protein kinase regulatory subunit SNF4): null, systematic mutation set PMID:12140549
- ISU2: null, systematic mutation set PMID:12140549
- YPL088W: null, classical genetics PMID:10572264; null, systematic mutation set PMID:12140549
- IMP1: null, systematic mutation set PMID:12140549
- FLO10: null, systematic mutation set PMID:12140549
- HRT3: null, systematic mutation set PMID:12140549
- UTR2: null, classical genetics PMID:10757808; null, systematic mutation set PMID:12140549
- MIL1: null, homozygous diploid, systematic mutation set PMID:11470404; null, systematic mutation set PMID:12140549
- EMC1 (Emc1p): null, systematic mutation set PMID:12140549
- GAT1: null, systematic mutation set PMID:12140549
- YPT6: null, systematic mutation set PMID:12140549
- FUN14: null, systematic mutation set PMID:12140549
- VPS35 (retromer subunit VPS35): null, systematic mutation set PMID:12140549
- GYP1: null, systematic mutation set PMID:12140549
- PGU1: null, systematic mutation set PMID:12140549
- ROM2: null, systematic mutation set PMID:12140549; null, systematic mutation set PMID:20413493
- RAD26: null, systematic mutation set PMID:12140549
- YNCH0003C (tRNA-Thr): null, systematic mutation set PMID:24453985
- RRT16: null, systematic mutation set PMID:12140549
- IAI11: null, systematic mutation set PMID:12140549
- MRX16: null, systematic mutation set PMID:12140549
- SOD2 (superoxide dismutase SOD2): null, systematic mutation set PMID:12140549
- ATP22 (Atp22p): null, systematic mutation set PMID:12140549
- MRPL4: null, systematic mutation set PMID:12140549
- XKS1: null, classical genetics PMID:9818723; null, systematic mutation set PMID:12140549
- YML122C: null, systematic mutation set PMID:12140549
- WHI2 (Whi2p): null, systematic mutation set PMID:12140549
- VPS501: null, systematic mutation set PMID:12140549
- PMA2: null, systematic mutation set PMID:12140549
- HAP4: null, systematic mutation set PMID:12140549; null, classical genetics PMID:16199065
- ADK2: null, systematic mutation set PMID:12140549
- YKU80: null, systematic mutation set PMID:12140549
- VPS41 (Vps41p): null, systematic mutation set PMID:12140549
- ISW1: null, classical genetics PMID:10077188; null, classical genetics PMID:10090725; null, systematic mutation set PMID:12140549
- ANR2: null, classical genetics PMID:10095102; null, systematic mutation set PMID:12140549
- YNCK0018C: null, systematic mutation set PMID:24453985
- YCR085W: null, systematic mutation set PMID:12140549
- MAK31: null, systematic mutation set PMID:12140549
- CSI1: null, systematic mutation set PMID:12140549
- YBR032W (uncharacterized protein): null, systematic mutation set PMID:12140549
- LOA1: null, systematic mutation set PMID:12140549; null, classical genetics PMID:17543551
- CCC2: null, systematic mutation set PMID:12140549
- ADE57 (bifunctional aminoimidazole ribotide synthase/glycinamide ribotide synthase): null, systematic mutation set PMID:12140549
- CAF20: null, classical genetics PMID:1400427; null, systematic mutation set PMID:12140549
- YML090W: null, homozygous diploid, systematic mutation set PMID:11470404; null, systematic mutation set PMID:12140549
- YER121W: null, systematic mutation set PMID:12140549
- YEH1: null, systematic mutation set PMID:12140549; null, classical genetics PMID:15713625
- CSR2: null, systematic mutation set PMID:12140549
- THI3: null, systematic mutation set PMID:12140549
- SDS23: null, systematic mutation set PMID:12140549
- DAP2: null, systematic mutation set PMID:12140549
- YBR072C-A: null, systematic mutation set PMID:16510898
- CYS3 (cystathionine gamma-lyase CYS3): null, classical genetics PMID:8144453; null, systematic mutation set PMID:12140549; null, systematic mutation set PMID:20413493
- NCS6 (Ncs6p): null, homozygous diploid, systematic mutation set PMID:11470404; null, systematic mutation set PMID:12140549
